Side-population cell, Undefined, Lung Cancer
Mus musculus, CellMarker 2.0

Papers: Identification of a cancer stem-like population in the Lewis lung cancer cell line. Asian Pacific journal of cancer prevention : APJCP 2012 (PMID 22631644)
Tissue: Undefined
Condition: Lung Cancer

Marker genes (3):
- Abcg2 (ATP binding cassette subfamily G member 2 (Junior blood group)): experiment (PMID 22631644)
- Cd44 (CD44 antigen): experiment (PMID 22631644)
- Pou5f1 (POU domain, class 5, transcription factor 1): reported as Oct4; experiment (PMID 22631644)
